metaphyseal chondrodysplasia, Jansen type
Homo sapiens, GenCC gene-disease validity submissions

Identifier: MONDO:0007982

Genes (1):
- PTH1R (parathyroid hormone 1 receptor): strong (autosomal dominant, Labcorp Genetics (formerly Invitae)) PMID:2227830 PMID:7701349; supportive (autosomal dominant, Orphanet) PMID:7701349 PMID:8703170; definitive (autosomal dominant, G2P) PMID:7701349 PMID:8703170; strong (autosomal dominant, PanelApp Australia) PMID:7701349 PMID:8855805
